Set: epulis
Species: Homo sapiens
Database: Harmonizome dataset DISEASES Text-mining Gene-Disease Association Evidence Scores
Set type: disease
Association: gene-disease associations from automated text-mining of biomedical literature
Measurement: association by text-mining

Genes (35):
ENO2, CSHL1, CMC1, AMELY, AMELX, CD68, NGFR, LYZ, ENAM, ACP3, SLC37A4, TNC, CILK1, HAVCR1, FLCN, TLR1, INHA, CA1, ITGA5, PCNA, GFAP, MSLN, FN1, MIB1, LAP3,
CTSK, S100A9, SERPINA1, HBA1, ODC1, F8, HBA2, SLC2A1, GUSB, CD34
